# SOMAN

Organism: Homo sapiens
Source: DSigDB
Evidence: text mining of abstracts

Genes named with it (5):
- ACHE (acetylcholinesterase (Yt blood group)): PMID 20050840, 21404290, 22999062, 21981462, 23201439, 20412376
- ALB (albumin): PMID 22305360, 23192655, 23469927, 24187955, 24057572, 22359362
- KAT5 (lysine acetyltransferase 5): PMID 21219877, 22301377, 21040699, 21329748, 24477626, 20122908
- PON2 (paraoxonase 2): PMID 21219877, 22098575, 23041042, 22301377, 21040699, 21329748
- AATF (apoptosis antagonizing transcription factor): PMID 20050840, 23220586, 23044488, 20846507, 20412376, 20067510
